Zfp449 (zinc finger protein 449)
Mus musculus, DoRothEA, low-confidence levels D and E

Confidence scale: A (highest, curated) to E (lowest, predicted from motifs or co-expression)

Confidence E, positive mode of regulation (618):
2310011J03Rik, 2310061I04Rik, 4933412E24Rik, 8030474K03Rik, A530016L24Rik, Abcc4, Acaa1a, Acaa1b, Acacb, Accs, Ackr3, Acot11, Acrv1, Acta2, Acvr2a, Adamts6, Adcyap1r1, Adgrg7, Adhfe1, Afg3l2, Agap3, Ahsa1, Akip1, Akna, Akp3,
Akt2, Alg9, Alpi, Alppl2, Anapc15, Anapc15-ps, Angptl3, Ankar, Ano10, Ano6, Ano7, Ano9, Apbb1, Apbb2, Aph1b, Aph1c, Apoc3, Aptx, Arf1, Arhgap27, Arhgap6, Arhgef2, Armc8, Armcx4, Armcx5,
Armcx6, Asic1, Asxl1, Atf7ip2, Atg14, Atp13a2, Atp1a4, Atp23, Atp2b2, Atp6v0c, Atp8b2, Atp8b4, Avpr2, Axdnd1, Banf1, Banf2, BC031181, BC049352, BC061212, BC080695, Bcas1, Bean1, Bltp3b, Brk1, Brpf3,
Brwd1, Brwd3, Btaf1, C130073F10Rik, C1qtnf1, C2, C87414, C87499, C87977, Cacybp, Calm1, Camp, Cant1, Capn15, Capn2, Card10, Casp14, Cbln1, Cc2d2a, Ccdc127, Ccdc188, Ccdc54, Ccdc57, Cct6b, Cd46,
Cdc27, Cdk11b, Cdx4, Cep15, Cep57, Cep83, Cherp, Chi3l1, Chmp6, Chsy1, Cib2, Cirbp, Ckm, Cldn14, Clint1, Cmip, Cog1, Col9a2, Coro7, Cox18, Cox6b2, Cplane1, Cracr2a, Crebzf, Crip2,
Crtc1, Ctdsp1, Ctu1, Cxcl14, Cxcr3, Cyp11a1, Cyp17a1, Cyp2d10, Cyp2d11, Cyp2d12, Cyp2d22, Cyp2d26, Cyp2d34, Cyp2d40, Cyp2d9, Cyp3a11, Cyp3a13, Cyp3a16, Cyp3a25, Cyp3a41a, Cyp3a41b, Cyp3a44, Cyp3a57, Cyp3a59, Daam1,
Dcaf8, Ddhd2, Ddx17, Ddx24, Ddx42, Dennd2b, Dennd5b, Depdc5, Dgcr6, Dglucy, Dhx36, Dhx57, Disp2, Dlg2, Dnaaf9, Dnaja1, Dnajb1, Dnajc10, Dnase1l1, Dnase1l2, Dner, Dnhd1, Dnm1l, Dnmt1, Dok6,
Dop1a, Dph6, Dpy19l4, Drc11, Dusp21, Dvl3, Dync1li2, Eef1g, Ehmt2, Eif2ak4, Eif3b, Emilin1, Eml1, Eno4, Enpp3, Eogt, Epn2, Eps15l1, Erbb3, Ermn, Exoc1, Exog, Fam110c, Fam178b, Fam221a,
Fam3b, Fam76b, Farp1, Fblim1, Fbxo36, Fbxo4, Fbxo7, Fbxo9, Fermt2, Fhip2a, Fhl2, Fkbp4, Flywch2, Fnip1, Frg1, Ftcd, Fzd6, Gabra1, Garin1a, Gas7, Gatad1, Gdpd5, Ggnbp2, Gk5, Gnaz,
Gon4l, Gpr3, Gpt2, Grip2, Gsap, Gstk1, Gtf2f1, Gtf2h4, H1f7, H2-Oa, H2bc14, Hacl1, Hars2, Hcfc2, Hcn2, Heatr5b, Hectd2, Hectd3, Hemk2, Hes5, Hexb, Hgsnat, Hnrnpdl, Hoga1, Hoxb5,
Hoxc5, Hras, Hrh3, Hs3st3a1, Hsdl1, Hsp90aa1, Hspa14, Hspa1a, Hspa1b, Hyal3, Ica1, Iffo1, Igsf1, Ikzf4, Inpp5e, Ins1, Ins2, Ipo4, Islr, Isyna1, Itga7, Itpr1, Jak3, Kalrn, Katnb1,
Kcnip1, Kcnip4, Kcnmb1, Kdm1b, Kdm8, Kif14, Kif17, Kiss1r, Klhl12, Klk6, Kyat3, L3hypdh, L3mbtl1, Lamc1, Lce1e, Lce1g, Lck, Lcorl, Ldaf1, Lgals3bp, Lmnb2, Lrif1, Lrrc3b, Lrrc49, Lrrc8e,
Lsm12, Luc7l2, Lzts2, Lzts3, Map3k13, Map7d1, Marchf6, Masp2, Mblac1, Mbtps2, Med14, Med23, Mef2a, Mfn1, Mfsd8, Micu3, Mkrn2, Mme, Mmp19, Mmp2, Mmrn2, Mrgpre, Mrpl32, Mrps18b, Msgn1,
Mtf2, Mthfr, Mtr, Mtss1, Muc15, Myd88, Myef2, Mylk4, Mysm1, Nadk, Nbl1, Nckap5l, Nek6, Nelfa, Neu4, Ngf, Nhlrc3, Nit2, Nktr, Nkx2-2, Nod2, Npc1, Nppc, Nqo1, Nr2c1,
Nrbp2, Nsmce4a, Nudc, Nudt4, Oaz3, Ocrl, Odad2, Olfm1, Oog1, Oog2, Oog3, Oog4, Or5a21, Or8g17, Or8g18, Or8g19, Or8g20, Or8g21, Or8g22, Or8g23, Or8g26, Or8g27, Or8g28, Or8g30, Or8g32,
Or8g34, Otop2, Oxa1l, Pank1, Parn, Parp14, Parp2, Parp6, Pbld1, Pbld2, Pcyt1a, Pdzrn3, Per2, Pex1, Pex3, Phf7, Phtf2, Phyh, Pi4k2a, Pias2, Pierce1, Pigg, Pigl, Pik3c2a, Pip4p2,
Plch2, Plekha8, Plekhh1, Plpp4, Poglut1, Polr1e, Polr2i, Pou2f1, Pou6f1, Ppa2, Ppm1l, Ppp2r2c, Ppp4r4, Pramel1, Pramel11, Pramel12, Pramel13, Pramel14, Pramel15, Pramel16, Pramel17, Pramel39-ps, Pramel4, Pramel48, Pramel5,
Pramel52-ps, Pramel55, Pramel6, Pramel7, Prkaca, Prkag3, Prss1, Prss2, Prss3, Prss51, Prss8, Psma3, Ptprd, Ptpre, Ptprs, Qrich1, Rab38, Rad54l2, Rap1a, Rap1gap, Rbis, Rbm25, Rbm3, Rbm44, Rbmx,
Rbmxl1, Rcor3, Rell1, Rere, Ric8b, Rida, Rin2, Ripk3, Rmdn1, Rnf186, Rnf31, Rpl19, Rtn1, Rtn4, Rtn4r, Rufy4, Rusc1, Rxra, Samd11, Sbf1, Sbf2, Scyl3, Sdcbp2, Sebox, Sec23ip,
Sec31b, Septin9, Serpinb6a, Serpinb6b, Serpinb6c, Serpinb6d, Serpinb6e, Serpinh1, Setd1b, Sez6l, Sfrp1, Sh3bgrl2, Sh3gl3, Sharpin, Sigirr, Siglec1, Sin3b, Sipa1l1, Skor1, Slc24a1, Slc25a13, Slc25a36, Slc25a44, Slc39a11, Slc39a5,
Slc44a4, Slc5a10, Slc6a8, Slitrk4, Smarcb1, Smdt1, Smim22, Sncaip, Sncg, Snrnp200, Snrpa1, Snx14, Snx30, Snx33, Sorbs1, Sp6, Spag9, Spindoc, Spmip5, Spmip6, Srsf11, St3gal1, Stip1, Ston1, Stpg3,
Stx16, Stx7, Styxl1, Sult2b1, Supt5, Supt6, Syap1, Sybu, Synpo, Synpo2l, Syt12, Syt8, Tanc1, Tapbpl, Tarbp1, Tardbp, Tbcel, Tcerg1, Tcf25, Tcf4, Tgfbi, Tgfbr3l, Thsd4, Tial1, Tiam2,
Tmem198, Tmem210, Tnks2, Tnni3k, Tpcn2, Tph1, Traf2, Tram2, Trim13, Trim33, Trmt44, Trp73, Trpc1, Try10, Try4, Try5, Tsnax, Tspan10, Tspoap1, Tssk1, Ttbk2, Ttc14, Ttyh1, Tubgcp5, Txn1,
Tysnd1, Ube2d1, Ube2j2, Ubr3, Ugp2, Uimc1, Umodl1, Unc13d, Usp14, Usp42, Vamp4, Vdac3, Veph1, Vezt, Vps29, Wdr81, Wdr91, Wrap53, Wsb1, Xrn1, Xrra1, Ythdc2, Zbtb37, Zbtb48, Zc3h4,
Zc3h7a, Zfand4, Zfand5, Zfp260, Zfp287, Zfp296, Zfp451, Zfp507, Zfp606, Zfp61, Zfp697, Zfp78, Zfp9, Zkscan8, Zmym2, Zscan10, Zswim2, Zzef1
